# inviable after spore germination, without cell division, with elongated, curved germ tube

Organism: Schizosaccharomyces pombe
Source: PomBase single-locus phenotype annotations

A phenotype in which a spore germinates to produce an elongated germ tube that is curved along the long axis, but does not go on to form a viable dividing cell.

Genes whose perturbation gives this phenotype (3):
- tfg1 (transcription factor TFIIF complex alpha subunit Tfg1): tfg1delta (deletion, microscopy) PMID:23697806
- rpb3 (DNA-directed RNA polymerase II core subunit Rpb3): rpb3delta (deletion, microscopy) PMID:23697806
- spf30 (splicing factor Spf30): spf30delta (deletion, microscopy) PMID:23697806

Identifier: FYPO:0002212
Synonyms: inviable after spore germination, without cell division, elongated, curved cell; inviable following spore germination with elongated, curved germ tube; inviable germinated spore, without cell division, with elongated, curved germ tube; lethal after spore germination, without cell division, with elongated, curved germ tube
Parent terms: is a inviable after spore germination, without cell division, with elongated germ tube; is a inviable curved elongated vegetative cell
